GO term: shikimate metabolic process
Species: Pseudomonas aeruginosa PAO1
Database: Gene Ontology annotations
Description: The chemical reactions and pathways involving shikimate, (3R,4S,5R)--3,4,5-trihydroxycyclohex-1-ene-1-carboxylate, the anion of shikimic acid. It is an important intermediate in the biosynthesis of aromatic amino acids.
Identifier: GO:0019632
Synonyms: shikimate metabolism
Parent terms: is a monocarboxylic acid metabolic process
Child terms with annotated genes: shikimate catabolic process (1)
Aspect: biological process
Evidence codes: IBA biological aspect of ancestor; IEA electronic annotation

Genes annotated directly (2):
- aroE (shikimate dehydrogenase): involved in, IEA; IBA
- PA0244 (shikimate 5-dehydrogenase): involved in, IBA

Further genes annotated to more specific terms (1):
PA0242
